Organism: Caenorhabditis elegans
Source: Alliance of Genome Resources disease annotations
Evidence codes: IEA electronic annotation

Associated genes (10):
- srp-2 (Serpin domain-containing protein): marker via orthology, IEA based on Agt (Rno)
- srp-6 (Serpin domain-containing protein): marker via orthology, IEA based on Agt (Rno)
- ida-1 (Receptor-type tyrosine-protein phosphatase-like ida-1): implicated via orthology, IEA based on PTPRN2 (Hsa)
- srp-7 (Serpin domain-containing protein): marker via orthology, IEA based on Agt (Rno)
- irk-2 (Inward rectifier potassium channel irk-1): marker via orthology, IEA based on Kcnj11 (Rno)
- abts-1 (Anion exchange protein): marker via orthology, IEA based on Slc4a8 (Rno)
- abts-4 (Anion exchange protein): marker via orthology, IEA based on Slc4a2 (Rno)
- srp-8 (Serpin domain-containing protein): marker via orthology, IEA based on Agt (Rno)
- irk-3 (IRK_C domain-containing protein;Inward rectifier potassium channel C-terminal domain-containing protein): marker via orthology, IEA based on Kcnj11 (Rno)
- fzo-1 (Transmembrane GTPase fzo-1): marker via orthology, IEA based on Mfn2 (Rno)

Disease: prediabetes syndrome
A glucose metabolism disease that is characterized by blood glucose levels are high, but not high enough to be classified as type 2 diabetes.
Identifier: DOID:11716
Synonyms: prediabetes; prediabetic state; prediabetic states
Parent terms: is a glucose metabolism disease; is a diabetes mellitus
